Organism: Caenorhabditis elegans
Source: WormEnrichr library GO Biological Process AutoRIF Predicted zscore
Set type: genes predicted for the term from their co-expression with genes already linked to it

Genes (200):
abts-3, acy-1, acy-2, aex-3, amt-3, apl-1, arcp-1, arrd-17, atgp-1, avr-14, B0198.3, bam-2, bug-1, C02B10.3, C03H5.6, C06E7.2, C11E4.6, C26D10.6, C29H12.6, C35E7.4, cab-1, cah-6, camt-1, ccb-1, cdk-14,
cdka-1, cest-19, cfi-1, cha-1, che-12, ckr-2, clh-2, clip-1, cmk-1, cpna-5, ctbp-1, daf-5, dep-1, dgk-1, dgk-3, dgk-5, DH11.5, dlk-1, dmsr-8, dop-5, dyc-1, dyn-1, eat-4, egl-10, egl-19,
egl-2, egl-8, exc-7, F10E7.9, F21D12.3, F28E10.1, F32B5.7, F33G12.6, F42C5.9, F54E4.3, F54G2.1, feh-1, fmil-1, frm-3, frm-8, gar-2, gar-3, gbb-1, glc-3, gpa-7, gpcp-1, H01G02.3, H10E21.5, H11E01.3, hif-1,
hlh-30, ilcr-1, inx-1, jip-1, jnk-1, jph-1, K05F1.6, K09F5.6, kcnl-1, kin-1, kin-2, kin-29, lad-2, ldb-1, lec-3, lev-10, lgc-39, lgc-46, lge-1, lim-9, lin-14, lron-14, madd-4, mapk-15, marc-5,
max-1, mec-1, mfsd-6, mig-39, mpz-1, nca-2, ncx-4, nep-11, nep-21, nep-26, nhr-1, nlg-1, nlr-1, nrsn-1, nrx-1, nssp-60, nssp-70, pde-1, pde-4, pdfr-1, pghm-1, pitp-1, plc-1, pll-1, plx-2,
prhg-1, ptl-1, ptp-1, ptp-3, ptr-5, qui-1, rbf-1, rgs-6, rhgf-1, rig-3, rimb-1, rpy-1, sad-1, seb-3, sem-4, shl-1, sipa-1, slo-1, snf-11, sng-1, snt-1, snt-4, sol-1, spv-1, sul-2,
syd-1, syg-1, T12A7.2, T13H5.1, T28D6.4, T28D6.5, tag-180, tax-6, tba-5, tbc-16, tmc-1, tom-1, tpa-1, trk-1, trp-2, twk-2, ubc-17, unc-1, unc-10, unc-103, unc-104, unc-13, unc-14, unc-17, unc-18,
unc-2, unc-36, unc-41, unc-43, unc-44, unc-53, unc-64, unc-7, unc-70, unc-73, unc-77, unc-79, unc-80, unc-9, W03G11.4, W05H12.1, Y47A7.2, Y54G2A.26, Y64G10A.7, Y73F8A.5, zag-1, ZC581.9, zfh-2, ZK265.7, ZK287.1

Gene set: basement membrane organization (GO:0071711)
